Organism: Homo sapiens
Source: ChEA3 tissue library, urinary
Content: genes co-expressed with the factor in samples of this tissue

Co-expressed genes (300):
PATE4, SHC4, AC008072.1, RP11-460G11.2, EPS15P1, C4BPB, RGSL1, HTRA4, AL023806.1, AKR1B15, RP11-9J18.1, KCNV1, ANKRD20A19P, UTS2B, VNN3P, GADL1, EPPIN, POTEC, ZNF670-ZNF695, ASB4, SUCLG2P4, LINC02898, SLFN12L, SRD5A1, RP11-455G16.1,
SULT1C5P, IQCF3, RP11-402K9.1, IGFL4, OR11A1, DYNAP, RP11-536C10.3, RP11-749H20.3, NEGR1, TMC2, LPAL2, RPL3L, AP002962.1, TRAPPC3L, TPH2, HTN3, PRDM7, OR7A5, EFCAB6, TECRL, RPS4XP5, PATE2, OLA1P3, CAPS2, CFAP69,
FAM135B, CSMD3, CCDC169, CYB5R4, TEX9, UNC80, ATP10B, C8orf34, STK33, RGR, CMSS1, TCAF2, TPRXL, LCN15, CYP46A1, TMCO5A, CHIAP2, KIAA2012, RNASEL, CCDC83, REDIC1, ASTN2, REXO1L1P, TEX35, FGF13,
FOXD4L5, CCDC122, PGBD2, LECT2, CTD-2311M21.2, TBC1D29P, SLC22A25, GALR1, NXNL2, USH2A, HTN1, C4orf17, RP1-76C18.1, SPATA6L, ATP5F1AP10, RP11-407P18.1, ADGRG4, MTRFR, KYNU, INSL4, ALPK1, ALG11, C12orf60, MTCO1P1, CNGB1,
FBXO15, MOSPD2, EFCAB3, LCLAT1, AC073333.1, FAM169BP, FPGT-TNNI3K, RP1L1, ZDHHC15, INO80C, DNAH3, AC017081.1, AC017081.3, USP17L2, CCDC144A, MUC17, ZC3H11D, RP5-1063M23.3, CCDC30, CHRM5, CFAP92, LDHAL6CP, CCDC125, PCDHA4, FAM47E,
CLLU1, STK31, RP11-47I22.4, WDR87, SCART1, MYORG, WFDC11, TTC34, CDKL3, ZSCAN30, DNAH11, ZNF200, ZP2, CYB5R5, ZNF480, RP5-1000K24.2, RP11-484L7.2, AP000705.8, RP11-74M13.4, SPINK9, FAM228B, ABCC12, RDH16, MIPOL1, NPB,
AC008565.1, TVP23A, GABRA6, ANKUB1, ZNF471, KLRD1, PPP5D1P, TOPAZ1, RP11-203I2.2, CDC27P3, KIAA1328, RP11-15J10.8, CSMD2, SPATA31D1, OPRM1, RP11-526D8.7, SPATA31D5P, PRDM5, GLIPR1L2, SERTAD4BP, TOGARAM2, ERVW-1, MYLK3, PDZD9, TESPA1,
SULT1B1, SPTLC3, GVQW1, GCSAML, AC000367.1, CFAP65, EYS, RP11-574M7.1, ANKRD20A8P, ASB3, NAV3, TMEM212, USP17L11, AC009299.4, SHISA9, RPL7L1P10, ZNF519, TTC7B, INTU, ANKRD20A3P, SPATA31D2P, RPAP2, ATP9B, ADAMTSL3, SIRPB1,
ARHGAP15, IL15, FAM241A, AC009091.1, POU5F2, KCNE4, MROH2B, ADH4, IL1RAP, ADAM32, SYCP1, FRK, ATXN3, FYB2, FAM111B, FCRL3, ANKRD30B, MUC12, TBC1D3P5, AC079753.4, SPATA31D3, ITPRID1, GOLGA6L6, TRABD2A, RTKN2,
GDPD4, NLRP5, RP11-169L17.3, STK3, NOPCHAP1, RP11-241F15.3, CTCFL, SERPINA10, SCD5, ZNF585A, BEND6, NWD1, CECR7, LHFPL5, PDE6A, AGBL1, GYPE, TPK1, KLF8, RP11-678L1.1, DNAJC10, WHAMMP2, TRPM1, CCDC144NL, MGAT4C,
DNAH9, POFUT3, DDHD1, OPN5, PARP15, ADGRF5P1, DELEC1, ODF2L, PSG11, CHP2, ZAN, DNAH12, MTCYBP14, AMN1, FAR2P1, TNR, DUX4, OR7E94P, NPAP1P6, ARHGEF9, SCN10A, AC004076.7, CORIN, GOLGA8F, SDCCAG8,
RAB6C-AS1, ABCA9, C12orf76, GRAMD4P3, WHAMMP3, HLA-L, RP11-453N18.1, MCFD2, POU2AF1, AL136097.1, SPATA31B1P, GSTO2, SEC14L5, RGMA, CCDC90B, CASP10, RP11-526A4.1, CPLX4, EFCAB5, RP11-738O11.9, MAS1, CDC27P1, CRYBB2P1, ABCC9, FBXO24

Transcription factor: ZNF365 (zinc finger protein 365)
